Pathway: Neurotransmitter clearance
Species: Rattus norvegicus
Database: Reactome, Enrichment Map gene sets
Identifier: R-RNO-112311.1
Note: members projected from human orthologs

Genes (8):
Slc6a4, Aldh2, Slc22a1, Maoa, Tomt, Comt, Slc6a3, Slc22a2
